organelle localization
Homo sapiens, Harmonizome dataset GO Biological Process Annotations 2015

Any process in which an organelle is transported to, and/or maintained in, a specific location. (Gene Ontology, GO_0051640)

Link: http://amigo.geneontology.org/amigo/term/GO:0051640
Set type: biological process

Genes (129):
TACC2, BLOC1S5, VPS33A, HAP1, MSTO1, NUBP1, MYO1A, PIK3CD, CLUH, HTT, RAD21L1, MLPH, CHGA, STK25, DYNC1I1, MAP2K1, MTM1, DCTN2, RAB34, PIK3CG, PTK2, MRGPRX2, KIFAP3, SYNJ2BP, MAP1S,
KIF3A, CDC42BPA, MARK2, TPGS1, MAPT, LAT2, PCM1, RAB17, BBS2, MAP6D1, KIF3B, TACC1, RASGRP1, STK11, KIF13A, RHOT1, SYNE2, PARD3, AURKA, ARL6, DAB1, TERB1, CLN3, DOCK7, PLA2G3,
LRRK2, SLIT1, INTS13, RAB1A, CDC42, BLOC1S3, TMEM201, PLIN5, SLC4A5, DYNC1LI2, ATCAY, S100A13, LAMTOR1, ACTR2, MKKS, BBS5, NLGN1, TMEM106B, MYO5A, IFT20, TACC3, RAB25, MILR1, CEP120, FNBP1L,
BLOC1S6, FYCO1, CAV3, NIN, SUN2, WASL, KIF5B, BBS4, MUL1, STX7, HOOK3, DCTN1, LRPPRC, DCTN4, NDEL1, RAB11B, LAT, MYO7A, RAB27B, ACTR3, UXT, TCF7L2, MAP6, MEF2A, KIF1B,
ANKFY1, RAB27A, KIT, BHLHA15, SYNE1, PAFAH1B1, VPS33B, MYH10, PRKCZ, CPLX2, MFN2, RHOT2, SYNDIG1, HHEX, ASIP, GPR143, BBS7, PAX6, MYO5B, PEX13, NTN1, HDAC6, MAP1B, PLXNA2, MREG,
NDE1, RAB11A, UBB, PEX1
